Organism: Xenopus tropicalis
Source: Gene Ontology annotations
Aspect: biological process
Evidence codes: IBA biological aspect of ancestor; IEA electronic annotation

Genes annotated directly (3):
- LOC105945257 (uncharacterized LOC105945257): acts upstream of or within, IEA
- cd7 (CD7 molecule): acts upstream of or within, IEA
- LOC100495751 (uncharacterized LOC100495751): acts upstream of or within, IEA

Genes annotated directly: involved in, IBA (9):
- LOC116412205 (uncharacterized LOC116412205)
- bcl10 (BCL10, immune signaling adaptor)
- itk (IL2-inducible T cell kinase)
- btk (Bruton tyrosine kinase)
- tec (tec protein tyrosine kinase)
- tnfrsf21 (tumor necrosis factor receptor superfamily member 21)
- rag1 (recombination activating gene 1)
- LOC100486694 (immunoglobulin kappa light chain)
- syk (spleen tyrosine kinase)

Further genes annotated to more specific terms (18):
csf2rb, sanbr, LOC100489487, prf1, LOC100492973, LOC100489117, il2rb, LOC101734149, fcer1g, LOC101732506, batf, rnf168, msh2, XB5734592, LOC100493300, LOC100135349, LOC101733452, LOC100493140

GO term: adaptive immune response
An immune response mediated by cells expressing specific receptors for antigens produced through a somatic diversification process, and allowing for an enhanced secondary response to subsequent exposures to the same antigen (immunological memory).
Identifier: GO:0002250
Synonyms: acquired immune response; immune memory response
Parent terms: is a immune response
Child terms with annotated genes: adaptive immune response based on somatic recombination of immune receptors built from immunoglobulin superfamily domains (18)
